Gene set: flat occiput
Species: Homo sapiens
Database: Harmonizome dataset HPO Gene-Disease Associations
Description: Reduced convexity of the occiput (posterior part of skull). (Human Phenotype Ontology, HP_0005469)
Link: http://compbio.charite.de/hpoweb/showterm?id=HP:0005469
Set type: phenotype
Association: gene-phenotype associations by mapping disease genes to disease phenotypes
Measurement: association by data aggregation

Genes (16):
CDKL5, CYP27B1, CYP2R1, DPM1, ERF, KIF11, MAN2B1, MECP2, METTL23, PEX1, PEX14, PTCH1, SLC34A3, TMEM70, UBE3A, VDR
